Organism: Schizosaccharomyces pombe
Source: PomBase single-locus phenotype annotations (part 2 of 2)

Genes whose perturbation gives this phenotype, continued:
- pgc1: pgc1delta (deletion, cell growth assay) PMID:37787768
- SPOM_SPAPB17E12.14C: SPAPB17E12.14cdelta (deletion, cell growth assay) PMID:37787768
- msh6: msh6delta (deletion, cell growth assay) PMID:37787768
- ecm33: ecm33delta (deletion, cell growth assay) PMID:37787768
- mug98: mug98delta (deletion, cell growth assay) PMID:37787768
- gap1: gap1delta (deletion, cell growth assay) PMID:37787768
- SPOM_SPBC577.03C: nat9delta (deletion, cell growth assay) PMID:37787768
- amt2: amt2delta (deletion, cell growth assay) PMID:37787768
- hsp104: hsp104delta (deletion, cell growth assay) PMID:37787768
- red1: red1delta (deletion, cell growth assay) PMID:37787768
- SPOM_SPAC1B3.01C: SPAC1B3.01cdelta (deletion, cell growth assay) PMID:37787768
- ubp1 (ubiquitin hydrolase Ubp1): ubp1delta (deletion, cell growth assay) PMID:37787768
- vps29: vps29delta (deletion, cell growth assay) PMID:37787768
- gpl1: gpl1delta (deletion, cell growth assay) PMID:37787768
- tom7: tom7delta (deletion, cell growth assay) PMID:37787768
- mus7: mus7delta (deletion, cell growth assay) PMID:37787768
- hva22 (ER membrane organization protein, HVA22/TB2/DP1 family protein): hva22delta (deletion, cell growth assay) PMID:37787768
- SPOM_SPCC1235.18: SPCC1235.18delta (deletion, cell growth assay) PMID:37787768
- sib2: sib2delta (deletion, cell growth assay) PMID:37787768
- ppk8: ppk8delta (deletion, cell growth assay) PMID:37787768
- atp10: atp10delta (deletion, cell growth assay) PMID:37787768
- hsp20: hsp20delta (deletion, cell growth assay) PMID:37787768
- pep7 (FYVE tethering component Pep7): pep7delta (deletion, cell growth assay) PMID:37787768
- meu34: meu34delta (deletion, cell growth assay) PMID:37787768
- SPOM_SPAC1039.08: soa1delta (deletion, cell growth assay) PMID:37787768
- SPOM_SPAC11D3.19: SPAC11D3.19delta (deletion, cell growth assay) PMID:37787768
- raf1: raf1delta (deletion, cell growth assay) PMID:37787768
- nup37: nup37delta (deletion, cell growth assay) PMID:37787768
- atg24: atg24delta (deletion, cell growth assay) PMID:37787768
- dot2 (ESCRT-II subunit protein Dot2): dot2delta (deletion, cell growth assay) PMID:37787768
- cox20 (respiratory chain complex IV assembly protein Cox20): cox20delta (deletion, cell growth assay) PMID:37787768
- itr1: itr1delta (deletion, cell growth assay) PMID:37787768
- ubx2: ubx2delta (deletion, cell growth assay) PMID:37787768
- gma12: gma12delta (deletion, cell growth assay) PMID:37787768
- SPOM_SPBPB10D8.07C: ssu4delta (deletion, cell growth assay) PMID:37787768
- pdc201 (pyruvate decarboxylase): pdc201delta (deletion, cell growth assay) PMID:37787768
- SPOM_SPBC713.07C: SPBC713.07cdelta (deletion, cell growth assay) PMID:37787768
- srb11: srb11delta (deletion, cell growth assay) PMID:37787768
- aca1: aca1delta (deletion, cell growth assay) PMID:37787768
- rnh1: rnh1delta (deletion, cell growth assay) PMID:37787768
- SPOM_SPAC977.15: SPAC977.15delta (deletion, cell growth assay) PMID:37787768
- ssm4: ssm4delta (deletion, cell growth assay) PMID:37787768
- SPOM_SPAC1687.08: SPAC1687.08delta (deletion, cell growth assay) PMID:37787768
- pnu1 (endodeoxyribonuclease Pnu1): pnu1delta (deletion, cell growth assay) PMID:37787768
- cig2: cig2delta (deletion, cell growth assay) PMID:37787768
- coq9: coq9delta (deletion, cell growth assay) PMID:37787768
- alg3: alg3delta (deletion, cell growth assay) PMID:37787768
- srp1: srp1delta (deletion, cell growth assay) PMID:37787768
- atg4: atg4delta (deletion, cell growth assay) PMID:37787768
- SPOM_SPAC9G1.08C: phi1delta (deletion, cell growth assay) PMID:37787768
- img2: img2delta (deletion, cell growth assay) PMID:37787768
- zrg17: zrg17delta (deletion, cell growth assay) PMID:37787768
- rnf10: rnf10delta (deletion, cell growth assay) PMID:37787768
- mba1: mba1delta (deletion, cell growth assay) PMID:37787768
- SPOM_SPAC11D3.14C: oxp2delta (deletion, cell growth assay) PMID:37787768
- mug62: mug62delta (deletion, cell growth assay) PMID:37787768
- spn6: spn6delta (deletion, cell growth assay) PMID:37787768
- lub1: lub1delta (deletion, cell growth assay) PMID:37787768
- SPOM_SPAC3F10.12C: SPAC3F10.12cdelta (deletion, cell growth assay) PMID:37787768
- sde2: sde2delta (deletion, cell growth assay) PMID:37787768
- SPOM_SPAC17C9.11C: SPAC17C9.11cdelta (deletion, cell growth assay) PMID:37787768
- ppk18: ppk18delta (deletion, cell growth assay) PMID:37787768
- vps36: vps36delta (deletion, cell growth assay) PMID:37787768
- inv1: inv1delta (deletion, cell growth assay) PMID:37787768
- SPOM_SPCC1020.13C: SPCC1020.13cdelta (deletion, cell growth assay) PMID:37787768
- SPOM_SPAC5H10.10 (NADPH dehydrogenase): SPAC5H10.10delta (deletion, cell growth assay) PMID:37787768
- ric1: ric1delta (deletion, cell growth assay) PMID:37787768
- rec14: rec14delta (deletion, cell growth assay) PMID:37787768
- irc6: irc6delta (deletion, cell growth assay) PMID:37787768
- dbl3: dbl3delta (deletion, cell growth assay) PMID:37787768
- vps1: vps1delta (deletion, cell growth assay) PMID:37787768
- hgh1: hgh1delta (deletion, cell growth assay) PMID:37787768
- vps3: vps3delta (deletion, cell growth assay) PMID:37787768
- mug168: mug168delta (deletion, cell growth assay) PMID:37787768
- mug125: mug125delta (deletion, cell growth assay) PMID:37787768
- mrl1 (cation-dependent mannose-6-phosphate cargo receptor): mrl1delta (deletion, cell growth assay) PMID:37787768
- nrk1: nrk1delta (deletion, cell growth assay) PMID:37787768
- SPOM_SPBC2A9.14: SPBC2A9.14delta (deletion, cell growth assay) PMID:37787768
- rhs1: rhs1delta (deletion, cell growth assay) PMID:37787768
- pcf1: pcf1delta (deletion, cell growth assay) PMID:37787768
- pan3: pan3delta (deletion, cell growth assay) PMID:37787768
- SPOM_SPBC365.16: SPBC365.16delta (deletion, cell growth assay) PMID:37787768
- tah18: tah18delta (deletion, cell growth assay) PMID:37787768
- pdr16: pdr16delta (deletion, cell growth assay) PMID:37787768
- SPOM_SPAC688.16: SPAC688.16delta (deletion, cell growth assay) PMID:37787768
- mug57: mug57delta (deletion, cell growth assay) PMID:37787768
- ogm4: ogm4delta (deletion, cell growth assay) PMID:37787768
- oca8: oca8delta (deletion, cell growth assay) PMID:37787768
- msd1: msd1delta (deletion, cell growth assay) PMID:37787768
- SPOM_SPBP23A10.11C (circularly permuted 1,3-beta-glucanase): SPBP23A10.11cdelta (deletion, cell growth assay) PMID:37787768
- rga3: rga3delta (deletion, cell growth assay) PMID:37787768
- ppk26: pan302delta (deletion, cell growth assay) PMID:37787768
- mfm3: mfm3delta (deletion, cell growth assay) PMID:37787768
- are2: are2delta (deletion, cell growth assay) PMID:37787768
- mks1: mks1delta (deletion, cell growth assay) PMID:37787768
- pet2: pet2delta (deletion, cell growth assay) PMID:37787768
- csc4: csc4delta (deletion, cell growth assay) PMID:37787768
- SPOM_SPBC17A3.06 (phosphoprotein phosphatase): SPBC17A3.06delta (deletion, cell growth assay) PMID:37787768
- ale1: ale1delta (deletion, cell growth assay) PMID:37787768
- tfx1: tfx1delta (deletion, cell growth assay) PMID:37787768
- meu32: meu32delta (deletion, cell growth assay) PMID:37787768
- fsc1: fsc1delta (deletion, cell growth assay) PMID:37787768
- apt1: apt1delta (deletion, cell growth assay) PMID:37787768
- uga1: uga1delta (deletion, cell growth assay) PMID:37787768
- atg14: atg14delta (deletion, cell growth assay) PMID:37787768
- hmo1: hmo1delta (deletion, cell growth assay) PMID:37787768
- gst2: gst2delta (deletion, cell growth assay) PMID:37787768
- dis32: dis32delta (deletion, cell growth assay) PMID:37787768
- sst4: sst4delta (deletion, cell growth assay) PMID:37787768
- pac3: pac3delta (deletion, cell growth assay) PMID:37787768
- meu23: meu23delta (deletion, cell growth assay) PMID:37787768
- duc1: duc1delta (deletion, cell growth assay) PMID:37787768
- ecl3 (protein Ecl3): ecl3delta (deletion, cell growth assay) PMID:37787768
- ire1: ire1delta (deletion, cell growth assay) PMID:37787768
- cmt1: cmt1delta (deletion, cell growth assay) PMID:37787768
- hpm1: hpm1delta (deletion, cell growth assay) PMID:37787768
- hob3: hob3delta (deletion, cell growth assay) PMID:37787768
- ryh1: ryh1delta (deletion, cell growth assay) PMID:37787768
- rad26: rad26delta (deletion, cell growth assay) PMID:37787768
- SPOM_SPAC4G9.19: SPAC4G9.19delta (deletion, cell growth assay) PMID:37787768
- mms1: mms1delta (deletion, cell growth assay) PMID:37787768
- otg1: otg1delta (deletion, cell growth assay) PMID:37787768
- inh1: inh1delta (deletion, cell growth assay) PMID:37787768
- puf1: puf1delta (deletion, cell growth assay) PMID:37787768
- ppk14: ppk14delta (deletion, cell growth assay) PMID:37787768
- cbc3: cbc3delta (deletion, cell growth assay) PMID:37787768
- mmb1: mmb1delta (deletion, cell growth assay) PMID:37787768
- fmd3: fmd3delta (deletion, cell growth assay) PMID:37787768
- vhc1: vhc1delta (deletion, cell growth assay) PMID:37787768
- pfl8: pfl8delta (deletion, cell growth assay) PMID:37787768
- cdm1: cdm1delta (deletion, cell growth assay) PMID:37787768
- vps4 (AAA family ATPase Vps4): vps4delta (deletion, cell growth assay) PMID:37787768
- mus81 (Holliday junction resolvase subunit Mus81): mus81delta (deletion, cell growth assay) PMID:37787768
- arp10: arp10delta (deletion, cell growth assay) PMID:37787768
- SPOM_SPCP20C8.01C: SPCP20C8.01cdelta (deletion, cell growth assay) PMID:37787768
- fmp40: sel0delta (deletion, cell growth assay) PMID:37787768
- atg1803: atg1803delta (deletion, cell growth assay) PMID:37787768
- sdc1: sdc1delta (deletion, cell growth assay) PMID:37787768
- SPOM_SPBC12D12.05C: SPBC12D12.05cdelta (deletion, cell growth assay) PMID:37787768
- mok12: mok12delta (deletion, cell growth assay) PMID:37787768
- rud3: rud3delta (deletion, cell growth assay) PMID:37787768
- SPOM_SPCC622.14: SPCC622.14delta (deletion, cell growth assay) PMID:37787768
- mug150: mug150delta (deletion, cell growth assay) PMID:37787768
- SPOM_SPCC569.03: SPCC569.03delta (deletion, cell growth assay) PMID:37787768
- SPOM_SPCC1322.09: SPCC1322.09delta (deletion, cell growth assay) PMID:37787768
- rps3002: rps3002delta (deletion, cell growth assay) PMID:37787768
- gar2: gar2delta (deletion, cell growth assay) PMID:37787768
- rox3: rox3delta (deletion, cell growth assay) PMID:37787768
- bsd1 (heavy metal ion homeostasis protein): bsd1delta (deletion, cell growth assay) PMID:37787768
- ght4 (hexose transporter Ght4): ght4delta (deletion, cell growth assay) PMID:37787768
- SPOM_SPAC1327.01C: SPAC1327.01cdelta (deletion, cell growth assay) PMID:37787768
- SPOM_SPAC4H3.03C: SPAC4H3.03cdelta (deletion, cell growth assay) PMID:37787768
- SPOM_SPAC11D3.03C: SPAC11D3.03cdelta (deletion, cell growth assay) PMID:37787768
- rav1: rav1delta (deletion, cell growth assay) PMID:37787768
- dal2: dal2delta (deletion, cell growth assay) PMID:37787768
- SPOM_SPAC27E2.12: SPAC27E2.12delta (deletion, cell growth assay) PMID:37787768
- ypt7: ypt7delta (deletion, cell growth assay) PMID:37787768
- SPOM_SPAC4G8.08: mrs4delta (deletion, cell growth assay) PMID:37787768
- ura5: ura5delta (deletion, cell growth assay) PMID:37787768
- gid5: gid5delta (deletion, cell growth assay) PMID:37787768
- plb5 (phospholipase Plb5): plb5delta (deletion, cell growth assay) PMID:37787768
- emr1 (ermes regulator Emr1): emr1delta (deletion, cell growth assay) PMID:37787768
- gcn1: gcn1delta (deletion, cell growth assay) PMID:37787768
- SPOM_SPBC557.05 (arrestin, meiosis specific): SPBC557.05delta (deletion, cell growth assay) PMID:37787768
- fex2: fex2delta (deletion, cell growth assay) PMID:37787768
- gpp74: gpp74delta (deletion, cell growth assay) PMID:37787768
- rex1: rex1delta (deletion, cell growth assay) PMID:37787768
- rps1202 (40S ribosomal protein eS12): rps1202delta (deletion, cell growth assay) PMID:37787768
- izh2: izh2delta (deletion, cell growth assay) PMID:37787768
- atg6: atg6delta (deletion, cell growth assay) PMID:37787768
- thi4: thi4delta (deletion, cell growth assay) PMID:37787768
- ski7: ski7delta (deletion, cell growth assay) PMID:37787768
- cid13 (cytoplasmic poly(A) polymerase Cid13): cid13delta (deletion, cell growth assay) PMID:37787768
- sqs1: sqs1delta (deletion, cell growth assay) PMID:37787768
- cox13: cox13delta (deletion, cell growth assay) PMID:37787768
- SPOM_SPBC409.08: SPBC409.08delta (deletion, cell growth assay) PMID:37787768
- SPBC460.04c: SPBC460.04cdelta (deletion, cell growth assay) PMID:37787768
- SPOM_SPAC110.06: SPAC110.06delta (deletion, cell growth assay) PMID:37787768
- svf1: svf1delta (deletion, cell growth assay) PMID:37787768
- rmr1: rmr1delta (deletion, cell growth assay) PMID:37787768
- vps26: vps26delta (deletion, cell growth assay) PMID:37787768
- mug112: mug112delta (deletion, cell growth assay) PMID:37787768
- chl1: chl1delta (deletion, cell growth assay) PMID:37787768
- lsc2: lsc2delta (deletion, cell growth assay) PMID:37787768
- rpl1502: rpl1502delta (deletion, cell growth assay) PMID:37787768
- exo70: exo70delta (deletion, cell growth assay) PMID:37787768
- fin1 (NIMA-like serine/threonine protein kinase Fin1): fin1delta (deletion, cell growth assay) PMID:37787768
- ogm1: ogm1delta (deletion, cell growth assay) PMID:37787768
- atg5: atg5delta (deletion, cell growth assay) PMID:37787768
- SPOM_SPBC3B8.06: SPBC3B8.06delta (deletion, cell growth assay) PMID:37787768
- SPOM_SPAC11D3.01C: SPAC11D3.01cdelta (deletion, cell growth assay) PMID:37787768
- dph3: dph3delta (deletion, cell growth assay) PMID:37787768
- rhp23: rhp23delta (deletion, cell growth assay) PMID:37787768
- ugp1: ugp1delta (deletion, cell growth assay) PMID:37787768
- hom6: hom6delta (deletion, cell growth assay) PMID:37787768
- idn1: idn1delta (deletion, cell growth assay) PMID:37787768
- SPOM_SPAC4H3.01: SPAC4H3.01delta (deletion, cell growth assay) PMID:37787768
- SPOM_SPAC922.04: SPAC922.04delta (deletion, cell growth assay) PMID:37787768
- grp1: grp1delta (deletion, cell growth assay) PMID:37787768
- gmh4 (alpha-1,2-galactosyltransferase Gmh4): gmh4delta (deletion, cell growth assay) PMID:37787768
- mss1 (GTPase mss1): mss1delta (deletion, cell growth assay) PMID:37787768
- nas2 (26S proteasome regulatory particle assembly protein): nas2delta (deletion, cell growth assay) PMID:37787768
- sgf11: sgf11delta (deletion, cell growth assay) PMID:37787768
- rps2201: rps2201delta (deletion, cell growth assay) PMID:37787768
- tos4: tos4delta (deletion, cell growth assay) PMID:37787768
- sif3: sif3delta (deletion, cell growth assay) PMID:37787768
- etr1: etr1delta (deletion, cell growth assay) PMID:37787768
- myp2: myp2delta (deletion, cell growth assay) PMID:37787768
- mbx1: mbx1delta (deletion, cell growth assay) PMID:37787768
- SPOM_SPAC8E11.05C: laa2delta (deletion, cell growth assay) PMID:37787768
- vps28: vps28delta (deletion, cell growth assay) PMID:37787768
- sdh8: sdh8delta (deletion, cell growth assay) PMID:37787768
- wwm3: wwm3delta (deletion, cell growth assay) PMID:37787768
- SPOM_SPCC757.13 (dipeptide transmembrane transporter): SPCC757.13delta (deletion, cell growth assay) PMID:37787768
- mat3-Mi: mat3-Midelta (deletion, cell growth assay) PMID:37787768
- alp31: alp31delta (deletion, cell growth assay) PMID:37787768
- rpn1302: rpn1302delta (deletion, cell growth assay) PMID:37787768
- rsm1: rsm1delta (deletion, cell growth assay) PMID:37787768
- exg2: exg2delta (deletion, cell growth assay) PMID:37787768
- rpl1202: rpl1202delta (deletion, cell growth assay) PMID:37787768
- SPOM_SPBC146.02: SPBC146.02delta (deletion, cell growth assay) PMID:37787768
- prw1: prw1delta (deletion, cell growth assay) PMID:37787768
- dsk2: dsk2delta (deletion, cell growth assay) PMID:37787768
- rpl3801: rpl3801delta (deletion, cell growth assay) PMID:37787768
- sey1: sey1delta (deletion, cell growth assay) PMID:37787768
- SPOM_SPAC4H3.04C: SPAC4H3.04cdelta (deletion, cell growth assay) PMID:37787768
- SPOM_SPAPJ695.02: SPAPJ695.02delta (deletion, cell growth assay) PMID:37787768
- eaf7: eaf7delta (deletion, cell growth assay) PMID:37787768
- meu7: meu7delta (deletion, cell growth assay) PMID:37787768
- pre9: pre9delta (deletion, cell growth assay) PMID:37787768
- knk1: knk1delta (deletion, cell growth assay) PMID:37787768
- ctr1: ctr1delta (deletion, cell growth assay) PMID:37787768
- dhm1: dhm1delta (deletion, cell growth assay) PMID:37787768
- lsb4: lsb4delta (deletion, cell growth assay) PMID:37787768
- knh4: knh4delta (deletion, cell growth assay) PMID:37787768
- SPOM_SPBC800.12C: SPBC800.12cdelta (deletion, cell growth assay) PMID:37787768
- vps25 (ESCRT-II subunit protein VPS25): vps25delta (deletion, cell growth assay) PMID:37787768
- SPOM_SPAPB24D3.08C: SPAPB24D3.08cdelta (deletion, cell growth assay) PMID:37787768
- rmt1 (protein arginine N-methyltransferase Rmt1): rmt1delta (deletion, cell growth assay) PMID:37787768
- rev7: rev7delta (deletion, cell growth assay) PMID:37787768
- sry1 (serine racemase Sry1): sry1delta (deletion, cell growth assay) PMID:37787768
- syo2: syo2delta (deletion, cell growth assay) PMID:37787768
- erj5: erj5delta (deletion, cell growth assay) PMID:37787768
- SPOM_SPBPB7E8.01: SPBPB7E8.01delta (deletion, cell growth assay) PMID:37787768
- ilv3: ilv3delta (deletion, cell growth assay) PMID:37787768
- mug161: mug161delta (deletion, cell growth assay) PMID:37787768
- mfr1: mfr1delta (deletion, cell growth assay) PMID:37787768
- nat2: nat2delta (deletion, cell growth assay) PMID:37787768
- ste24: ste24delta (deletion, cell growth assay) PMID:37787768
- SPOM_SPBC25B2.03: SPBC25B2.03delta (deletion, cell growth assay) PMID:37787768
- ade5: ade5delta (deletion, cell growth assay) PMID:37787768
- res2: res2delta (deletion, cell growth assay) PMID:37787768
- gor2: gor2delta (deletion, cell growth assay) PMID:37787768
- pho841: pho841delta (deletion, cell growth assay) PMID:37787768
- itt1: itt1delta (deletion, cell growth assay) PMID:37787768
- jnm1: jnm1delta (deletion, cell growth assay) PMID:37787768
- cyk3: cyk3delta (deletion, cell growth assay) PMID:37787768
- csc3: csc3delta (deletion, cell growth assay) PMID:37787768
- SPOM_SPAC4G8.04 (GTPase-activating protein): SPAC4G8.04delta (deletion, cell growth assay) PMID:37787768
- SPOM_SPBC21.03C: SPBC21.03cdelta (deletion, cell growth assay) PMID:37787768
- pac4: pac4delta (deletion, cell growth assay) PMID:37787768
- dnt1: dnt1delta (deletion, cell growth assay) PMID:37787768
- rpm1: rpm1delta (deletion, cell growth assay) PMID:37787768
- tfb6: tfb6delta (deletion, cell growth assay) PMID:37787768

Phenotype: decreased cell population growth on lysine nitrogen source
A vegetative cell population growth phenotype in which cell growth is decreased relative to normal in a medium containing lysine as the nitrogen source.
Identifier: FYPO:0009073
Synonyms: decreased vegetative cell growth on lysine nitrogen source
Parent terms: is a decreased vegetative cell population growth
